GO term: guanine transmembrane transporter activity
Species: Schizosaccharomyces pombe
Database: Gene Ontology annotations
Description: Enables the transfer of guanine, 2-amino-6-hydroxypurine, from one side of a membrane to the other.
Identifier: GO:0015208
Parent terms: is a purine nucleobase transmembrane transporter activity
Aspect: molecular function
Evidence codes: ISS sequence or structural similarity

Genes annotated directly (1):
- SPOM_SPBC887.17 (transmembrane transporter): enables, ISS
